Organism: Xenopus tropicalis
Source: Alliance of Genome Resources disease annotations
Evidence codes: IEA electronic annotation

Associated genes (1):
- lat (linker for activation of T cells): implicated via orthology, IEA based on Lat (Mmu)

Disease: IgG4-related disease
An autoimmune disease that is characterized by tumefactive lesions, a dense lymphoplasmacytic infiltrate rich in IgG4-positive plasma cells, storiform fibrosis, obliterative phlebitis, autoimmune pancreatitis, and sometimes elevated serum IgG4 levels affecting various organs.
Identifier: DOID:0080356
Parent terms: is a autoimmune disease
